Gene list: DNA IR damage and cellular response via ATR
Species: Homo sapiens
Database: Harmonizome dataset WikiPathways Pathways 2024
Link: https://www.wikipathways.org/pathways/WP4016.html
Set type: pathway
Association: protein-pathway associations from curated pathways
Measurement: association by literature curation

Genes (81):
- CDK2 (cyclin dependent kinase 2)
- XPA (XPA, DNA damage recognition and repair factor)
- HUS1 (HUS1 checkpoint clamp component)
- XRCC5 (X-ray repair cross complementing 5)
- UBE2D3 (ubiquitin conjugating enzyme E2 D3)
- EEF1E1 (eukaryotic translation elongation factor 1 epsilon 1)
- RFWD3 (ring finger and WD repeat domain 3)
- CEP164 (centrosomal protein 164)
- CDC45 (cell division cycle 45)
- HERC2 (HECT and RLD domain containing E3 ubiquitin protein ligase 2)
- IKBKG (inhibitor of nuclear factor kappa B kinase regulatory subunit gamma)
- SMARCAL1 (SNF2 related chromatin remodeling annealing helicase 1)
- RPA1 (replication protein A1)
- TP53BP1 (tumor protein p53 binding protein 1)
- FANCI (FA complementation group I)
- NBN (nibrin)
- PLK1 (polo like kinase 1)
- UIMC1 (ubiquitin interaction motif containing 1)
- CDC25C (cell division cycle 25C)
- DCLRE1A (DNA cross-link repair 1A)
- FEN1 (flap structure-specific endonuclease 1)
- RAD9A (RAD9 checkpoint clamp component A)
- PARP1 (poly(ADP-ribose) polymerase 1)
- FANCD2 (FA complementation group D2)
- MSH2 (mutS homolog 2)
- FOXM1 (forkhead box M1)
- ATR (ATR checkpoint kinase)
- ABRAXAS1 (abraxas 1, BRCA1 A complex subunit)
- FANCA (FA complementation group A)
- PML (PML nuclear body scaffold)
- MLH1 (mutL homolog 1)
- TOPBP1 (DNA topoisomerase II binding protein 1)
- RECQL5 (RecQ like helicase 5)
- RECQL (RecQ like helicase)
- BRCA1 (BRCA1 DNA repair associated)
- BCL6 (BCL6 transcription repressor)
- PCNA (proliferating cell nuclear antigen)
- USP1 (ubiquitin specific peptidase 1)
- WRN (WRN RecQ like helicase)
- TRIM28 (tripartite motif containing 28)
- RBBP8 (RB binding protein 8, endonuclease)
- MDC1 (mediator of DNA damage checkpoint 1)
- TP53 (tumor protein p53)
- CLK2 (CDC like kinase 2)
- RAD1 (RAD1 checkpoint DNA exonuclease)
- SMARCC2 (SWI/SNF related BAF chromatin remodeling complex subunit C2)
- RAD50 (RAD50 double strand break repair protein)
- PALB2 (partner and localizer of BRCA2)
- SP1 (Sp1 transcription factor)
- UPF1 (UPF1 RNA helicase and ATPase)
- CLSPN (claspin)
- PPM1D (protein phosphatase, Mg2+/Mn2+ dependent 1D)
- RAD17 (RAD17 checkpoint clamp loader component)
- RPA2 (replication protein A2)
- PRKDC (protein kinase, DNA-activated, catalytic subunit)
- BARD1 (BRCA1 associated RING domain 1)
- EXO1 (exonuclease 1)
- CHEK1 (checkpoint kinase 1)
- TDP1 (tyrosyl-DNA phosphodiesterase 1)
- CHEK2 (checkpoint kinase 2)
- MCPH1 (microcephalin 1)
- RAD51 (RAD51 recombinase)
- H2AX (H2A.X variant histone)
- RECQL4 (RecQ like helicase 4)
- BRIP1 (BRCA1 interacting DNA helicase 1)
- RMI1 (RecQ mediated genome instability 1)
- ATRIP (ATR interacting protein)
- SEM1 (SEM1 26S proteasome subunit)
- MRE11 (MRE11 double strand break repair nuclease)
- ATM (ATM serine/threonine kinase)
- CDK1 (cyclin dependent kinase 1)
- BRCC3 (BRCA1/BRCA2-containing complex subunit 3)
- SMC1A (structural maintenance of chromosomes 1A)
- BRCA2 (BRCA2 DNA repair associated)
- POLN (DNA polymerase nu)
- E2F1 (E2F transcription factor 1)
- RAD52 (RAD52 DNA repair protein)
- MDM2 (MDM2 proto-oncogene)
- TOP3A (DNA topoisomerase III alpha)
- MCM2 (minichromosome maintenance complex component 2)
- POLB (DNA polymerase beta)
